RHOU GTPase cycle
Rattus norvegicus, Reactome, Enrichment Map gene sets

Identifier: 10186921
Note: members projected from human orthologs

Genes (38):
Arhgap30, Arhgap31, Arhgef6, Arhgef7, Cdc42, Cltc, Depdc1b, Dlg5, Dst, Epha2, Git1, Git2, Grb2, Hgs, Iqgap1, Itsn2, Myo6, Nck1, Nck2, Pak1, Pak2, Pak3, Pak4, Pard6a, Peak1,
Pik3r1, Pik3r2, Ptk2b, Rhou, Sptan1, Sptbn1, Srgap2, Stam, Stam2, Txnl1, Vangl1, Wdr6, Wwp2
